Gene set: Skin disease
Species: Homo sapiens
Database: Enrichr library Jensen DISEASES
Set type: genes associated with a disease
Resource: http://diseases.jensenlab.org/

Genes (41):
ABCA12, ADIRF, AKT1, C3, C4A, CD19, CD34, CD68, COL17A1, CTLA4, FLNA, GJB3, GJB4, GZMB, HLA-A, IFNA1, IFNB1, IGF1, IKBKG, IL1A, KRT1, KRT10, KRT6A, LYZ, MMP1,
MMP9, MPO, NCAM1, PKP1, POMC, SERPINA1, TGFB1, TGM1, TIA1, TMC6, TMC8, TNFRSF8, TP53, UCHL1, USB1, VCAM1
